# ZNF19 (zinc finger protein 19)

Organism: Homo sapiens
Source: ChEA3 tissue library, fibroblast
Content: genes co-expressed with the factor in samples of this tissue

Co-expressed genes (300):
NPFFR1, PSPN, SRARP, RP11-333E13.4, SLC16A10, CRX, IKZF3, TTLL9, KIR3DX1, CTCFL, SLC24A4, CFAP97D1, MAS1, TCF23, MOBP, AP1S3, RP11-1348G14.1, SLC14A2, RP11-551L14.4, ZNF321P, TRMT9B, PCBD2, FRMPD3, LAIR1, SPMIP5,
TAF8, UGT1A1, PROSER3, TMEM41A, CFAP221, CLEC7A, WDR97, ASGR1, BORCS8, ACKR2, SCLY, SHISA9, MYH7B, TRPM8, FUT2, CCDC88B, INO80C, C4orf36, SLFN12L, ESR2, ZBTB25, ZNF835, ADGRF1, GAN, CCL22,
CD22, PSD4, MDS2, FAM221A, RP11-307A17.2, C2orf81, ALOX12P2, ASPA, LILRA5, GSTO2, NUGGC, TMPRSS11B, NDE1P2, STAC2, RND1, CD180, RP1-296G17.3, KLRK1, FAM9C, ELAPOR1, DAPK2, MRPS17P1, SLC15A1, EFCAB12, RDH16,
TLCD2, DOCK8, SIGLEC10, AC156455.2, PRRG4, MKRN9P, RPS6KA5, RPH3A, RP11-252A24.2, C5AR1, BCL10, TCEANC, CEACAM22P, WNT9B, FBXO48, RP11-536C10.3, DNAAF1, ADGRD2, IYD, MEIOC, GPR157, MIR9-1HG, SHC1P2, NDRG2, SEC14L4,
KB-1980E6.2, XPNPEP3, REXO1L1P, ZNF793, ABCC13, ANKRD62, NOX5, IQCN, AC016712.1, TTLL10, STRC, RP11-566K19.12, PTPN7, RPS6KL1, AICDA, ACOT11, GYG2P1, LINC02898, RIPPLY3, UBE3D, CR1, MEFV, SPATA6L, ATP10B, FAR2P1,
CFAP69, KNG1, C4BPB, CFAP92, STRN3, NLRP12, GP2, KLRD1, ZNF556, HAMP, TMEM105, SPN, TSLIG3C, FCRL2, SLC36A2, CRB1, PTCHD1, SLC52A3, LGI1, ZNF169, PDE6A, EMCN, CTC-281F24.3, MZB1, EYS,
CARD14, MTCO1P25, ZBTB8B, FCN1, RBMY2FP, PCYT1B, CCDC30, PCDHB11, TAS2R4, RSPH10B2, PRR19, ASRGL1, TBC1D27P, VAV1, CFAP107, CYP1A2, TESPA1, RP5-1000K24.2, C2orf68, DNAL1, FAM227A, GABPB2, HEMK1, RSPH10B, SH2D3A,
GGT6, ADPRHL1, RP1L1, ZNF665, CFHR3, RP11-386I23.1, STAR, AC007040.11, INGX, CEP43, CCL16, NKAP, FAM110D, OPRD1, KLF15, ZNF471, YWHAQP5, KCNK3, ANKS1B, SCN3B, MYO1F, PCDHA4, PPIE, HMCN2, RP11-624J6.2,
RHOH, USE1, ZNF688, ZNF284, MYLK3, AC063976.7, ZNF383, RP11-638L3.4, ZNF843, AC092638.2, SLC5A5, AC083899.1, COL28A1, ATP1A4, RP11-231P20.2, SPACA6, CNBD2, SLC12A5, CYP2B7P, UNC13C, GDF7, CATSPERG, PGM5P2, LAMB4, DGAT2,
RP5-928E24.4, LRMDA, DIRAS2, MORN3, CREG2, ZNF557, TMC2, ZNF785, ZNF674, CD84, ALG14, SLC28A2, ANKLE1, RP11-515E23.1, SACK1F, RPLP0P2, TNFRSF9, ARL11, PLIN5, ANXA13, ZC3H11D, CCDC170, ADAMTS18, SLC25A16, PKD1L2,
RP11-583F2.1, HTRA4, SIDT1, SLC19A3, CABP4, ITGAX, RP11-586D19.1, CACNG3, GAD2, MAB21L3, GFI1B, SLC13A5, EFCAB3, FUT6, PEAK3, RP11-153M7.3, AP002962.1, OR7E148P, RP11-329N22.2, FOXI2, ANKRD45, TDRD12, CYP17A1, FCAR, MDM4,
UCN3, EXOSC6, AGO3, TSPAN10, TBR1, HSD17B7P2, LILRB1, TTYH1, SLC1A6, TRIM73, CLEC4M, RP11-809N15.3, RP11-10O17.1, RASSF6, ZNF891, STMND1, AFMID, MCF2L2, PPIAL4G, HERC2P3, ST8SIA1, ZNF382, RP13-198D9.4, SERPINA10, CORIN
